Relations of Homo sapiens PRDM12 in MSigDB transcription factor motif sets, through Pathway Commons

PRDM12 has its expression controlled by ATF1; ATF6; ATP12A; CUX1; EBF2; ETS2; FOXJ2; FOXN1; FOXO4; HNF1A; HSF1; JUN; MAZ; MYB; NR1H3; PAX3; PAX4; PITX2; POU2F1; POU3F1; PRRX2; REL; RELA; RFX1; SOX5.
PRDM12 has its expression controlled by SP1; STAT1; STAT2; STAT5A; STAT6; TP53; ZEB1.